# striated muscle cell differentiation

Organism: Danio rerio
Source: Gene Ontology annotations
Aspect: biological process
Evidence codes: IBA biological aspect of ancestor; IMP mutant phenotype

The process in which a relatively unspecialized cell acquires specialized features of a striated muscle cell; striated muscle fibers are divided by transverse bands into striations, and cardiac and voluntary muscle are types of striated muscle.

Genes annotated directly (5):
- fgf8a (fibroblast growth factor 8a): acts upstream of or within, IMP PMID:16120642
- popdc1 (popeye domain cAMP effector 1): involved in, IBA
- popdc2 (popeye domain cAMP effector 2): acts upstream of or within, IMP PMID:22290329 | involved in, IBA
- scube2 (signal peptide, CUB domain, EGF-like 2): acts upstream of or within, IMP PMID:16626681
- six1b (SIX homeobox 1b): acts upstream of or within, IMP PMID:18789916

Further genes annotated to more specific terms (139):
- ache (acetylcholinesterase (Yt blood group))
- actn2b (actinin, alpha 2b)
- adprhl1 (ADP-ribosylhydrolase like 1)
- adss1 (adenylosuccinate synthase 1)
- alpk2 (alpha kinase 2)
- alpk3b (alpha kinase 3b)
- ambra1a (autophagy and beclin 1 regulator 1a)
- ambra1b (autophagy and beclin 1 regulator 1b)
- b4galt7 (beta-1,4-galactosyltransferase 7)
- cbfb (core-binding factor subunit beta)
- ccdc78 (coiled-coil domain containing 78)
- chrna1 (cholinergic receptor nicotinic alpha 1 subunit)
- cmlc1 (cardiac myosin light chain-1)
- col6a1 (collagen, type VI, alpha 1)
- cryabb (crystallin, alpha B, b)
- csrp3 (cysteine and glycine rich protein 3)
- cyp26a1 (cytochrome P450 family 26 subfamily A member 1)
- desma (desmin a)
- dnajb6b (DnaJ heat shock protein family (Hsp40) member B6b)
- dock1 (dedicator of cytokinesis 1)
- dok7b (docking protein 7b)
- fhod3a (formin homology 2 domain containing 3a)
- fhod3b (formin homology 2 domain containing 3b)
- flii (FLII actin remodeling protein)
- fut8a (fucosyltransferase 8a (alpha (1,6) fucosyltransferase))
- gdf6a (growth differentiation factor 6a)
- gjd6 (gap junction protein delta 6)
- gne (glucosamine (UDP-N-acetyl)-2-epimerase/N-acetylmannosamine kinase)
- hand2 (heart and neural crest derivatives expressed 2)
- hmcn1 (hemicentin 1)
- hs3st1l1 (heparan sulfate (glucosamine) 3-O-sulfotransferase 1-like1)
- icam3 (intercellular adhesion molecule 3)
- ihhb (Indian hedgehog signaling molecule b)
- inpp5ka (inositol polyphosphate-5-phosphatase Ka)
- inpp5kb (inositol polyphosphate-5-phosphatase Kb)
- isl1a (ISL LIM homeobox 1a)
- jam3b (junctional adhesion molecule 3b)
- kirrel2 (kirre like nephrin family adhesion molecule 2)
- klf1 (KLF transcription factor 1)
- klhl40a (kelch like family member 40a)
- klhl40b (kelch like family member 40b)
- klhl41a (kelch like family member 41a)
- klhl41b (kelch like family member 41b)
- lmod1a (leiomodin 1a (smooth muscle))
- lmod2a (leiomodin 2 (cardiac) a)
- lmod2b (leiomodin 2 (cardiac) b)
- lmod3 (leiomodin 3 (fetal))
- lrrc39 (leucine rich repeat containing 39)
- mef2aa (myocyte enhancer factor 2aa)
- mef2ca (myocyte enhancer factor 2ca)
- mef2cb (myocyte enhancer factor 2cb)
- megf10 (multiple EGF-like-domains 10)
- mtm1 (myotubularin 1)
- mtmr12 (myotubularin related protein 12)
- mybpc1 (myosin binding protein C1)
- mybpc2a (myosin binding protein Ca)
- mybpc2b (myosin binding protein Cb)
- mybpha (myosin binding protein Ha)
- myh7 (myosin heavy chain 7)
- mylk3 (myosin light chain kinase 3)
- mylk5 (myosin, light chain kinase 5)
- mylka (myosin, light chain kinase a)
- mymk (myomaker, myoblast fusion factor)
- mymx (myomixer)
- myo18aa (myosin XVIIIAa)
- myo18b (myosin XVIIIB)
- myo9ab (myosin IXAb)
- myocd (myocardin)
- myod1 (myogenic differentiation 1)
- myom1a (myomesin 1a (skelemin))
- myom1b (myomesin 1b)
- myom2a (myomesin 2a)
- myom3 (myomesin 3)
- myorg (myogenesis regulating glycosidase)
- myot (myotilin)
- myoz1b (myozenin 1b)
- naca (nascent polypeptide associated complex subunit alpha)
- neb (nebulin)
- nexn (nexilin (F actin binding protein))
- nfixa (nuclear factor I/Xa)
- nkx2-5 (NK2 homeobox 5)
- nphs1 (NPHS1 adhesion molecule, nephrin)
- nr2f1a (nuclear receptor subfamily 2, group F, member 1a)
- nr2f2 (nuclear receptor subfamily 2, group F, member 2)
- nrap (nebulin-related anchoring protein)
- obscna (obscurin, cytoskeletal calmodulin and titin-interacting RhoGEF a)
- ogg1 (8-oxoguanine DNA glycosylase)
- opa1 (OPA1 mitochondrial dynamin like GTPase)
- orai1b (ORAI calcium release-activated calcium modulator 1b)
- pbx2 (pre-B-cell leukemia homeobox 2)
- pgm5 (phosphoglucomutase 5)
- plecb (plectin b)
- ppp2r2d (protein phosphatase 2, regulatory subunit B, delta)
- ppp2r3a (protein phosphatase 2, regulatory subunit B'', alpha)
- prox1a (prospero homeobox 1a)
- pygmb (phosphorylase, glycogen, muscle b)
- qki2 (QKI, KH domain containing, RNA binding 2)
- qkia (QKI, KH domain containing, RNA binding a)
- qkib (QKI, KH domain containing, RNA binding b)
- rbfox1l (RNA binding fox-1 homolog 1, like)
- rbfox2 (RNA binding fox-1 homolog 2)
- ripor2 (RHO family interacting cell polarization regulator 2)
- ryr1a (ryanodine receptor 1a (skeletal))
- ryr3 (ryanodine receptor 3)
- scube3 (signal peptide, CUB domain, EGF-like 3)
- selenon (selenoprotein N)
- septin15 (septin 15)
- shha (sonic hedgehog signaling molecule a)
- shhb (sonic hedgehog signaling molecule b)
- si:ch211-117c19.1 (si:ch211-117c19.1)
- sil1 (SIL1 nucleotide exchange factor)
- six1a (SIX homeobox 1a)
- six9 (SIX homeobox 9)
- smarcd3b (SWI/SNF related BAF chromatin remodeling complex subunit D3b)
- smo (smoothened, frizzled class receptor)
- smpx (small muscle protein X-linked)
- smyd1a (SET and MYND domain containing 1a)
- spast (spastin)
- spry4 (sprouty homolog 4 (Drosophila))
- srpk3 (SRSF protein kinase 3)
- styxl2 (serine/threonine/tyrosine interacting like 2)
- tango2 (transport and golgi organization 2 homolog (Drosophila))
- tars2 (threonyl-tRNA synthetase 2, mitochondrial)
- tbx1 (T-box transcription factor 1)
- tbx5a (T-box transcription factor 5a)
- tcap (titin-cap (telethonin))
- tcf3a (transcription factor 3a)
- tln1 (talin 1)
- tmem182a (transmembrane protein 182a)
- tnni2a.4 (troponin I type 2a (skeletal, fast), tandem duplicate 4)
- tnnt3a (troponin T type 3a (skeletal, fast))
- tnnt3b (troponin T type 3b (skeletal, fast))
- tpm3 (tropomyosin 3)
- ttn.1 (titin, tandem duplicate 1)
- unc45b (unc-45 myosin chaperone B)
- vangl2 (VANGL planar cell polarity protein 2)
- vcp (valosin containing protein)
- wasla (WASP like actin nucleation promoting factor a)
- zgc:112052 (zgc:112052)

Identifier: GO:0051146
Parent terms: is a muscle cell differentiation
Child terms with annotated genes: myotube differentiation (58); striated muscle cell development (127); cardiac muscle cell differentiation (42)
